# ubiquitin ligase activator activity

Organism: Rattus norvegicus
Source: Gene Ontology annotations
Aspect: molecular function
Evidence codes: IBA biological aspect of ancestor; IEA electronic annotation; ISO sequence orthology

Binds to and increases the activity of a ubiquitin ligase.

Genes annotated directly (6):
- Btrc (beta-transducin repeat containing E3 ubiquitin protein ligase): enables, IEA; ISO
- Cdc20 (cell division cycle 20): enables, IBA
- Entrep1 (endosomal transmembrane epsin interactor 1): enables, IEA; ISO
- Fzr1 (fizzy and cell division cycle 20 related 1): enables, IBA
- Pex12 (peroxisomal biogenesis factor 12): enables, IBA; ISO
- Trib3 (tribbles pseudokinase 3): enables, IEA; ISO

Genes annotated directly: enables, ISO (5):
- Pten (phosphatase and tensin homolog)
- Skp1 (S-phase kinase-associated protein 1)
- Cdkn1b (cyclin-dependent kinase inhibitor 1B)
- Rbck1 (RANBP2-type and C3HC4-type zinc finger containing 1)
- Pin1 (peptidylprolyl cis/trans isomerase, NIMA-interacting 1)

Identifier: GO:1990757
Parent terms: is a ubiquitin-protein transferase activator activity
